NEUROD2 (neuronal differentiation 2)
Homo sapiens, ChEA3 tissue library, fibroblast

Content: genes co-expressed with the factor in samples of this tissue

Co-expressed genes (300):
AC006509.7, NPM1P40, APOBEC3D, DCD, PRRG3, RP11-586D5.3, RP5-1174J21.1, MAFF, AC098614.1, BMPR1B, RP4-657E11.10, TIPIN, MTND3P25, AC013262.1, MTCYBP19, GNB5, EYA1, SCYL3, STRADA, MPRIPP1, ST7L, TNFSF13B, RP11-1113L8.6, SLC25A15, ANKS1B,
AC024060.1, KCNJ3, HMGB3P20, ARSK, AC012493.1, MTCO2P2, AC069542.1, RPS6KA6, RP11-359M6.2, RBFOX3, AC093826.1, MSR1, LIPH, PPM1K, MTCO1P18, MIXL1, MTCO1P6, NRM, AMD1P2, RP3-499B10.3, CH17-125A10.1, PSMD10P2, DUOX1, SLITRK5, AC073657.1,
FAM9B, Z97634.3, AC079248.1, RP11-420J11.1, C3AR1, CD209, RP11-74B21.1, AC009977.1, AC005086.2, KCNJ15, AL691477.1, CH17-184J24.1, PRR34, OR1AB1P, HIF3A, LCMT2, RAD52, USP29, RPL29P33, RP11-529J17.3, RP11-849F2.10, FGF12, RPS26P56, RP11-846F4.6, IGHVII-23-1,
FCN1, AC000367.1, SMUG1, FMO9P, PTMAP5, SOCS5P3, PRRT2, AC004953.1, RPS24P18, BNIP3P27, MROH7-TTC4, AC092933.4, GPLD1, RPSAP48, SPATA4, SCOCP1, TNFRSF17, LRMDA, SLITRK4, GJD2, HEPACAM, CH17-60O17.11, IGHVII-44-2D, PDZD7, RP11-38O23.4,
RP4-604A21.1, ARID3A, RBM22P2, MTATP6P2, CAMK2B, FCRL2, ITGAD, ZNF302, KAT7, AC068657.2, PHF11, RP11-492D6.3, SPATA17, MTATP8P2, RP11-81B10.2, FAM231D, INGX, RP11-34P1.2, IPO4, RP11-44M6.3, MAST4, RRN3P3, MRPS31P2, LRRC69, RP5-1063M23.3,
ITGAX, ERN2, SIX3, BACH2, KIAA1210, ATP13A5, POTEE, CTC-281F24.3, PIGX, ARHGEF26, MPND, PIWIL1, SLC36A2, RPSAP74, RTF1, PET100, SH2D3A, PLEKHA3, ZNF292, CTB-159G17.3, APOOL, FBXO48, GPR26, AC007347.1, GDPGP1,
HOOK2, AL645728.1, CACNA1D, BTN3A2, HMGN2P46, TMEM105, RP11-325O24.5, DNASE1, TIPE1, RPLP0P2, PTAFR, SHOX, ZYG11A, ZNF333, B3GAT2, MTCO1P24, DAP3P2, CNNM2, PCDHA5, USP9YP4, TFR2, MED19, SEPTIN14P8, METTL2A, FAM124A,
DNMT3A, GPR83, NPFFR1, KRT26, RP11-563H6.1, TCEANC2, TMC1, PACRG, MRPS18C, FGF23, ITGA2B, PHPT1, MT2P1, CTD-2521M24.4, LGI1, TXK, MYO15A, BRI3BP, XKR4, BARX2, PLD5, HNRNPA1P3, CNR2, CA1, RPL12P41,
CTD-2218G20.1, EMP2, PIGR, SMIM5, PRKN, CD226, FAM177A1, FFAR2, KLK10, FRG2C, TIE1, MED10, ZNF506, RP11-196I18.3, NEUROD1, DAAM1, CICP27, SERHL2, DPP6, FGF8, RPL26L1, LIN52, RAB12, GRK4, RPL21P135,
C5AR1, AP3S2, RP9P, ZNF396, SCLY, SLC19A3, COA8, PCDH9, AL353662.1, SENP7, C1orf162, SHC1P2, ZNF891, RP11-113I24.1, CCDC28A-AS1, FAXDC2, SH2D1B, CASP10, SWSAP1, ITIH4, EFNA5, KIN, RP11-531F16.3, NCALD, RSPH10B2,
SLC29A4, MON1B, MMACHC, ZNF283, RSPH10B, RP11-333E13.4, HSP90AB7P, ADH6, IKZF3, BTBD9, MIX23, RP11-451G4.2, RP11-217O12.1, AL354828.2, ATP5F1EP2, FAM221A, CA5A, PCDHB19P, CARD14, MTATP8P1, RP11-354K4.1, ZNG1E, ZNF578, TTC7B, ZNF268,
RPL12P44, ZNF320, AMD1P4, CABP4, VAV1, KCP, RP11-551L14.4, SPP2, GPR85, NOG, FAAP24, CELF4, AC013470.8, BNIP3P28, RHD, RSRC1, C16orf54, SFI1, KCNMB1, MOGAT3, RP11-345J13.1, EFCAB11, PGBD4, RPL21P122, STK32C
